mitochondrial complex III deficiency
Mus musculus, Alliance of Genome Resources disease annotations

A mitochondrial metabolism disease characterized by impaired function of one or more of the proteins making up the mitochondrial respiratory chain complex III.

Identifier: DOID:0111139
Parent terms: is a mitochondrial metabolism disease
Child terms with annotated genes: mitochondrial complex III deficiency nuclear type 2 (1); mitochondrial complex III deficiency nuclear type 1 (1); mitochondrial complex III deficiency nuclear type 3 (1); mitochondrial complex III deficiency nuclear type 4 (1); mitochondrial complex III deficiency nuclear type 5 (1); mitochondrial complex III deficiency nuclear type 6 (1); mitochondrial complex III deficiency nuclear type 7 (1); mitochondrial complex III deficiency nuclear type 8 (1); mitochondrial complex III deficiency nuclear type 9 (1)
Evidence codes: IEA electronic annotation

Associated genes (4):
- Lyrm7 (LYR motif containing 7): implicated via orthology, IEA based on MZM1 (Sce)
- Trmt5 (TRM5 tRNA methyltransferase 5): implicated via orthology, IEA based on TRM5 (Sce)
- Uqcrfs1 (ubiquinol-cytochrome c reductase, Rieske iron-sulfur polypeptide 1): implicated via orthology, IEA based on UQCRFS1 (Hsa)
- Uqcrh (ubiquinol-cytochrome c reductase hinge protein): implicated via orthology, IEA based on UQCRH (Hsa)

Further genes annotated to more specific terms (8):
- Uqcc3 (ubiquinol-cytochrome c reductase complex assembly factor 3)
- Ttc19 (tetratricopeptide repeat domain 19)
- Cyc1 (cytochrome c-1)
- Uqcrq (ubiquinol-cytochrome c reductase, complex III subunit VII)
- Uqcrb (ubiquinol-cytochrome c reductase binding protein)
- Bcs1l (BCS1 homolog, ubiquinol-cytochrome c reductase complex chaperone)
- Uqcrc2 (ubiquinol cytochrome c reductase core protein 2)
- Uqcc2 (ubiquinol-cytochrome c reductase complex assembly factor 2)
